microRNA family (representative): cel-miR-4811
Species: Caenorhabditis elegans
Database: TargetScan Worm 6.2
Method: predicted from conserved seed matches in 3' UTRs; 8mer sites are usually the strongest, then 7mer-m8 and 7mer-A1

Predicted targets with a conserved site (144):
- acp-5 (ACid Phosphatase family)
- ajm-1 (Apical junction molecule;Apical junction molecule ajm-1)
- alr-1 (Homeobox ARX homolog alr-1)
- arf-5 (ADP-ribosylation factor)
- arp-1 (Actin)
- atg-16.2 (Autophagic-related protein 16.2)
- atp-2 (ATP synthase subunit beta, mitochondrial)
- bre-3 (Beta-1,4-mannosyltransferase bre-3)
- bris-1 (SEC7 domain-containing protein)
- brp-1 (uncharacterized protein)
- bus-19 (VTT domain-containing protein)
- C18H9.2
- C27A7.2 (pseudo)
- C37H5.5 (Nucleolar complex protein 3 homolog)
- C43E11.9 (60S ribosome subunit biogenesis protein NIP7 homolog)
- cam-1 (Tyrosine-protein kinase receptor cam-1)
- car-1 (Protein LSM14 homolog car-1)
- cdc-42 (Cell division control protein 42 homolog)
- ckk-1 (Calcium/calmodulin-dependent protein kinase kinase)
- clu-1 (Clustered mitochondria protein homolog)
- cox-19 (CHCH domain-containing protein)
- cuticlin
- D2005.6 (MARVEL domain-containing protein)
- dpy-11 (Thioredoxin-related transmembrane protein 1)
- dpy-20 (Protein dumpy-20)
- eat-16 (RGS domain-containing protein;Regulator of G-protein signaling 7)
- egl-18 (Putative transcription factor egl-18)
- egl-45 (Eukaryotic translation initiation factor 3 subunit A)
- eif-1 (SUI1 domain-containing protein)
- erd-2.1 (ER lumen protein-retaining receptor erd-2.1)
- F10C2.5 (alpha-1,2-Mannosidase)
- F27D4.4 (Zinc finger CCCH domain-containing protein 15 homolog)
- F31C3.6 (Shavenoid isoform B-like N-terminal domain-containing protein)
- F36G3.3 (LITAF domain-containing protein)
- F40A3.4 (Envelope glycoprotein N)
- F49E8.6 (Early nodulin-75-like)
- F53C11.4 (SH2 domain-containing protein)
- flp-3 (TPLGTMRF-amide)
- flp-4 (FMRF-Like Peptide)
- glb-24 (Globin domain-containing protein)
- gld-1 (Female germline-specific tumor suppressor gld-1)
- helicase
- hrpk-1 (Heterogeneous nuclear ribonucleoprotein K homolog)
- icd-1 (Transcription factor BTF3 homolog)
- icd-2 (Nascent polypeptide-associated complex subunit alpha)
- ifet-1 (Translational repressor ifet-1)
- iff-2 (Eukaryotic translation initiation factor 5A-2)
- inf-1 (Eukaryotic initiation factor 4A)
- kcc-3 (Amino acid permease;Potassium/chloride cotransporter 3)
- klf-3 (Kruppel-like factor 3)
- krr-1 (KRR1 small subunit processome component)
- larp-1 (La-related protein 1)
- lec-1 (32 kDa beta-galactoside-binding lectin;Galectin)
- let-765 (Protein strawberry notch homolog)
- let-767 (Very-long-chain 3-oxooacyl-coA reductase let-767)
- lgc-39 (Ligand-Gated ion Channel)
- lury-1 (LURY-1-2)
- M60.6 (Tetraspanin family protein)
- M60.7 (SOCS box domain-containing protein)
- mdt-15 (Mediator of RNA polymerase II transcription subunit 15)
- mdt-26 (TFIIS N-terminal domain-containing protein)
- mec-7 (Tubulin beta-1 chain)
- mex-3 (Growth-regulating factor;K Homology domain-containing protein)
- mfb-1 (F-box domain-containing protein)
- mgrn-1 (RING-type E3 ubiquitin transferase)
- mina-1 (Messenger RNA-binding inhibitor of apoptosis 1)
- mom-4 (Mitogen-activated protein kinase kinase kinase mom-4)
- mrps-6 (Small ribosomal subunit protein bS6m)
- nhr-14 (Nuclear hormone receptor family member nhr-14)
- nhx-5 (Sodium/hydrogen exchanger)
- nkcc-1 (Solute carrier family 12 member 1;Solute carrier family 12 member 9)
- nlp-53 (Neuropeptide-Like Protein)
- nmy-2 (Myosin-11)
- nol-58 (Nop domain-containing protein)
- nosr-1 (BZIP domain-containing protein)
- npp-6 (NUP160 middle TPR domain-containing protein)
- nssp-89 (Neuropeptide-Like Protein)
- oops-1 (OOcyte Partner of Spe-11 (oops-1))
- pbo-4 (Na(+)/H(+) exchanger protein 7)
- phaf-1 (PHAF1 protein T01G9.2)
- phb-2 (Mitochondrial prohibitin complex protein 2)
- pitr-1 (Phosphate transporter)
- plc-4 (Phosphoinositide phospholipase C)
- prx-19 (Putative peroxisomal biogenesis factor 19)
- ptc-1 (Protein patched homolog 1;SSD domain-containing protein)
- ptp-2 (Tyrosine-protein phosphatase non-receptor type ptp-2)
- R07D5.2 (G-protein coupled receptors family 1 profile domain-containing protein)
- R09H10.7 (SEA domain-containing protein)
- R11G1.1 (EGF-like domain-containing protein)
- rfs-1 (RAD51-like protein 1)
- rho-1 (Ras-like GTP-binding protein rhoA)
- ric-7 (CRAL-TRIO domain-containing protein;DUF1336 domain-containing protein;uncharacterized protein)
- rpl-11.1 (Large ribosomal subunit protein uL5A)
- rpl-11.2 (Large ribosomal subunit protein uL5B)
- rpl-13 (Large ribosomal subunit protein eL13)
- rpl-18 (Large ribosomal subunit protein eL18)
- rpl-21 (Large ribosomal subunit protein eL21)
- rpl-26 (Large ribosomal subunit protein uL24)
- rpl-28 (Large ribosomal subunit protein eL28)
- rpl-3 (Large ribosomal subunit protein uL3)
- rpl-32 (60S ribosomal protein L32)
- rpl-34 (Large ribosomal subunit protein eL34)
- rpl-35 (Large ribosomal subunit protein uL29)
- rpl-35A (Large ribosomal subunit protein eL33)
- rpl-36 (Large ribosomal subunit protein eL36)
- rpl-6 (Large ribosomal subunit protein eL6)
- rpl-8 (Large ribosomal subunit protein uL2)
- rpl-9 (Large ribosomal subunit protein uL6)
- rplp-1 (Large ribosomal subunit protein P1)
- rplp-2.1 (Large ribosomal subunit protein P2)
- rpoa-12 (DNA-directed RNA polymerase subunit)
- rps-10 (Plectin/eS10 N-terminal domain-containing protein)
- rps-12 (Small ribosomal subunit protein eS12)
- rps-15A (Ribosomal Protein, Small subunit)
- rps-16 (Small ribosomal subunit protein uS9)
- rps-19 (Small ribosomal subunit protein eS19)
- rps-20 (Small ribosomal subunit protein uS10)
- rps-3A (Small ribosomal subunit protein eS1)
- sad-1 (Serine/threonine kinase SAD-1)
- sdha-1 (Succinate dehydrogenase)
- sem-5 (Sex muscle abnormal protein 5)
- shq-1 (Protein SHQ1 homolog)
- snu-13 (Small nuclear ribonucleoprotein associated homolog 13)
- spn-4 (RRM domain-containing protein)
- sqv-7 (UDP-sugar transporter sqv-7)
- srfb-1 (Serum response factor-binding protein 1)
- T28B11.1 (F-box domain-containing protein)
- tomm-40 (Mitochondrial import receptor subunit TOM40 homolog)
- tra-3 (Calpain-5)
- trap-2 (Translocon-associated protein subunit beta)
- ttr-1 (Transthyretin-like protein 1)
- ulp-4 (Ubiquitin-like protease 4)
- unc-54 (Myosin-4)
- unc-68 (Ryanodine receptor)
- wdr-4 (tRNA (guanine-N(7)-)-methyltransferase non-catalytic subunit)
- xpo-3 (Exportin-T)
- Y22D7AL.10 (10 kDa heat shock protein, mitochondrial)
- Y32F6B.1 (Solute carrier organic anion transporter family member)
- Y54G9A.7 (DUF1713 domain-containing protein)
- Y72A10A.1 (F-box domain-containing protein;F-box/FBD/LRR-repeat protein;FBD domain-containing protein)
- Y73F4A.2 (DOMON domain-containing protein Y73F4A.2)
- zipt-16 (Zrt (ZRT), Irt- (IRT-) like Protein Transporter)
- ZK470.1 (Mpv17-like protein 2)
- ztf-6 (Zinc finger protein ztf-6)
